tumor necrosis factor-mediated signaling pathway
Dictyostelium discoideum, Gene Ontology annotations

The series of molecular signals initiated by tumor necrosis factor binding to its receptor on the surface of a cell, and ending with the regulation of a downstream cellular process, e.g. transcription.

Identifier: GO:0033209
Synonyms: tumor necrosis factor-mediated signalling pathway
Parent terms: is a cytokine-mediated signaling pathway; part of cellular response to tumor necrosis factor
Aspect: biological process
Evidence codes: IBA biological aspect of ancestor

Genes annotated directly (2):
- commd7 (COMM domain-containing protein 7): involved in, IBA
- lvsF (BEACH domain-containing protein): involved in, IBA
